# solute:sodium symporter activity (GO:0015370)

Organism: Danio rerio
Source: FishEnrichr library GO Molecular Function 2018
Set type: genes annotated to a Gene Ontology molecular function

Genes (12):
slc23a1 slc5a6b slc5a6a slc5a2 slc32a1 slc34a2a si:dkey-126h10 slc28a1 slc5a1 slc5a7a slc23a2 LOC799259
